MN-60
Homo sapiens, Harmonizome dataset Sanger Dependency Map Cancer Cell Line Proteomics

cell line derived from B-Lymphoblastic Leukemia Tumour (Cell Model Passports, SIDM00438)

Link: https://cellmodelpassports.sanger.ac.uk/passports/SIDM00438
Set type: cell line
Association: gene-cell line associations by differential expression of genes across cell lines
Measurement: protein expression by mass spectrometry

Higher abundance (98):
FNBP4, NTF3, ANP32E, XPNPEP1, ANP32A, TOP2B, RPL9, ZNF101, RNF213, ALDH1A2, STRBP, PSMA5, PSMB4, CAMK2D, LOC105375230, BAIAP2, TRBV7-1, SWAP70, PAICS, CDV3, RPL23A, TBL1XR1, HMGB1, CHAMP1, ELF1,
TPP2, MEF2D, RBBP4, TPD52, RBM26, DAZAP1, EHD1, ARHGEF7, RIN1, ANXA4, LYPLA1, UCHL3, NEK9, RPLP0, EIF4A2, RPL12, ANKZF1, FDPS, ITGA1, PDCD4, PSMB1, TRABD, CSF3, HDGF, DIS3,
RUVBL2, KIF15, PARP1, NUCLEOLIN, FXN, METAP1, RCSD1, IFI16, MAOB, FAM107B, ACYP2, NIBAN2, EIF3H, EIF3K, DAAM1, FKBP5, LIG4, HDDC2, RSBN1L, PPP4C, PSMB3, HMGN3-AS1, SERPINB6, SNRPD2, RPL37A,
GLRX, NDFIP1, LRRC40, BLOC1S1, SERPINB9, SHOC2, RPL17, BPNT1, SCAF4, NIT2, CROCC, ERVK-5, ACSF3, RPL23, IPO5, DCK, SUGT1, CSK, ACADM, PLS1, RUVBL1, GGA2, HMCES

Lower abundance (100):
- AAK1 (AP2 associated kinase 1)
- ABHD16A (abhydrolase domain containing 16A, phospholipase)
- ACBD5 (acyl-CoA binding domain containing 5)
- ACTN1 (actinin alpha 1)
- AGTRAP (angiotensin II receptor associated protein)
- AP2B1 (adaptor related protein complex 2 subunit beta 1)
- AP3M1 (adaptor related protein complex 3 subunit mu 1)
- APMAP (adipocyte plasma membrane associated protein)
- ATF4 (activating transcription factor 4)
- ATG5 (autophagy related 5)
- BAD (BCL2 associated agonist of cell death)
- BAX (BCL2 associated X, apoptosis regulator)
- BCAP31 (B cell receptor associated protein 31)
- BLTP3A (bridge-like lipid transfer protein family member 3A)
- BTN2A1 (butyrophilin subfamily 2 member A1)
- BUB1B (BUB1 mitotic checkpoint serine/threonine kinase B)
- CALCOCO2 (calcium binding and coiled-coil domain 2)
- CCDC126 (coiled-coil domain containing 126)
- CCDC47 (coiled-coil domain containing 47)
- CENPB (centromere protein B)
- CHMP3 (charged multivesicular body protein 3)
- CLIP2 (CAP-Gly domain containing linker protein 2)
- CLN6 (CLN6 transmembrane ER protein)
- COLGALT1 (collagen beta(1-O)galactosyltransferase 1)
- CTSB (cathepsin B)
- DCD (dermcidin)
- DECR2 (2,4-dienoyl-CoA reductase 2)
- DPCD (deleted in primary ciliary dyskinesia homolog (mouse))
- DPM1 (dolichyl-phosphate mannosyltransferase subunit 1, catalytic)
- DSG2 (desmoglein 2)
- DUS2 (dihydrouridine synthase 2)
- ELP2 (elongator acetyltransferase complex subunit 2)
- ESYT2 (extended synaptotagmin 2)
- FASTKD5 (FASTK mitochondrial RNA regulator 5)
- FIBP (FGF1 intracellular binding protein)
- GINS1 (GINS complex subunit 1)
- GNAS (GNAS complex locus)
- GNB2 (G protein subunit beta 2)
- GNS (glucosamine (N-acetyl)-6-sulfatase)
- GOLGA2 (golgin A2)
- GPD2 (glycerol-3-phosphate dehydrogenase 2)
- GRPEL2 (GrpE like 2, mitochondrial)
- HEXB (hexosaminidase subunit beta)
- HMG20B (high mobility group 20B)
- HSPA13 (heat shock protein family A (Hsp70) member 13)
- ISCA1 (iron-sulfur cluster assembly 1)
- ITGA11 (integrin subunit alpha 11)
- KIAA2013 (KIAA2013)
- LCLAT1 (lysocardiolipin acyltransferase 1)
- LOC100421265
- LOC105375484 (uncharacterized LOC105375484)
- LONP1 (lon peptidase 1, mitochondrial)
- LRPAP1 (LDL receptor related protein associated protein 1)
- LRRC27 (leucine rich repeat containing 27)
- NCR3LG1 (natural killer cell cytotoxicity receptor 3 ligand 1)
- NCSTN (nicastrin)
- NFU1 (NFU1 iron-sulfur cluster scaffold)
- NR2C2AP (nuclear receptor 2C2 associated protein)
- NRAS (NRAS proto-oncogene, GTPase)
- NUDT8 (nudix hydrolase 8)
- NVL (nuclear VCP like)
- OPTN (optineurin)
- OXLD1 (oxidoreductase like domain containing 1)
- PCYOX1 (prenylcysteine oxidase 1)
- PEX16 (peroxisomal biogenesis factor 16)
- PGRMC1 (progesterone receptor membrane component 1)
- PLBD2 (phospholipase B domain containing 2)
- PPL (periplakin)
- PTDSS2 (phosphatidylserine synthase 2)
- PXN (paxillin)
- RDH11 (retinol dehydrogenase 11)
- RDX (radixin)
- RHOXF1 (Rhox homeobox family member 1)
- RNF31 (ring finger protein 31)
- RNF7 (ring finger protein 7)
- RTN3 (reticulon 3)
- RTN4IP1 (reticulon 4 interacting protein 1)
- S100A10 (S100 calcium binding protein A10)
- S100A11 (S100 calcium binding protein A11)
- SBF1 (SET binding factor 1)
- SEC16A (SEC16 homolog A, endoplasmic reticulum export factor)
- SEC23IP (SEC23 interacting protein)
- SEC61A1 (SEC61 translocon subunit alpha 1)
- SEC63 (SEC63 protein translocation regulator)
- SLC35D3 (solute carrier family 35 member D3)
- SLIT1 (slit guidance ligand 1)
- SNX33 (sorting nexin 33)
- SON (SON DNA and RNA binding protein)
- SUMF2 (sulfatase modifying factor 2)
- TDRD5 (tudor domain containing 5)
- TFB2M (transcription factor B2, mitochondrial)
- TGOLN2 (trans-golgi network protein 2)
- TMEM65 (transmembrane protein 65)
- TWF1 (twinfilin actin binding protein 1)
- UFL1 (UFM1 specific ligase 1)
- ZBTB7A (zinc finger and BTB domain containing 7A)
- ZFPL1 (zinc finger protein like 1)
- ZNF316 (zinc finger protein 316)
- ZNF768 (zinc finger protein 768)
- ZNHIT3 (zinc finger HIT-type containing 3)
